Organism: Homo sapiens
Source: MSigDB 2026.2.Hs, Reactome pathways

Members (9):
- GP9 (glycoprotein IX platelet)
- GP1BB (glycoprotein Ib platelet subunit beta)
- KNG1 (kininogen 1)
- GP1BA (glycoprotein Ib platelet subunit alpha)
- GP5 (glycoprotein V platelet)
- KLKB1 (kallikrein B1)
- F11 (coagulation factor XI)
- F12 (coagulation factor XII)
- F9 (coagulation factor IX)

Gene list: REACTOME_FXIIA_PKA_DEPENDENT_ACTIVATION_OF_COAGULATION_PATHWAY
FXIIa, PKa-dependent activation of coagulation pathway
Exact source: R-HSA-9935598
